thin retinal inner plexiform layer
Mus musculus (genes given as human orthologs), Harmonizome dataset MPO Gene-Phenotype Associations

reduced thickness of the retinal cell layer where bipolar and amacrine cell axons synapse with ganglion cell dendrites (Mammalian Phenotype Ontology, MP_0008513)

Link: http://www.informatics.jax.org/searches/Phat.cgi?id=MP:0008513
Set type: phenotype
Association: gene-phenotype associations from phenotyping studies of knockout mice
Measurement: association by various assays depending on phenotype

Genes (9):
- AIFM1 (apoptosis inducing factor mitochondria associated 1)
- ATOH7 (atonal bHLH transcription factor 7)
- ATXN7 (ataxin 7)
- HR (HR lysine demethylase and nuclear receptor corepressor)
- LRP5 (LDL receptor related protein 5)
- MCOLN1 (mucolipin TRP cation channel 1)
- OPA1 (OPA1 mitochondrial dynamin like GTPase)
- OPA3 (outer mitochondrial membrane lipid metabolism regulator OPA3)
- SEMA4A (semaphorin 4A)
